Organism: Saccharomyces cerevisiae S288C
Source: Saccharomyces Genome Database phenotype annotations (part 6 of 9)

Genes whose perturbation gives this phenotype, continued:
- FPR4 (peptidylprolyl isomerase FPR4): null, systematic mutation set, small defect in vacuolar fragmentation PMID:23383298
- YOR097C: null, systematic mutation set, small defect in vacuolar fragmentation PMID:23383298
- HMO1 (Hmo1p): null, systematic mutation set, small defect in vacuolar fragmentation PMID:23383298
- IRC14: null, systematic mutation set, moderate defect in vacuolar fragmentation PMID:23383298
- GDE1: null, systematic mutation set, small defect in vacuolar fragmentation PMID:23383298
- YKL091C: null, systematic mutation set, small defect in vacuolar fragmentation PMID:23383298
- JLP1: null, systematic mutation set, small defect in vacuolar fragmentation PMID:23383298
- IZH4: null, systematic mutation set, small defect in vacuolar fragmentation PMID:23383298
- DDI1 (Ddi1p): null, systematic mutation set, small defect in vacuolar fragmentation PMID:23383298
- RPS16B: null, systematic mutation set, moderate defect in vacuolar fragmentation PMID:23383298
- SRO9: null, systematic mutation set, moderate defect in vacuolar fragmentation PMID:23383298
- CHO2: null, systematic mutation set, small defect in vacuolar fragmentation PMID:23383298
- PKP2 (protein kinase PKP2): null, systematic mutation set, small defect in vacuolar fragmentation PMID:23383298
- RPS0A: null, systematic mutation set, small defect in vacuolar fragmentation PMID:23383298
- YHC3 (amino acid transporter YHC3): null, systematic mutation set, small defect in vacuolar fragmentation PMID:23383298
- TRX3: null, systematic mutation set, small defect in vacuolar fragmentation PMID:23383298
- RPS25B: null, systematic mutation set, small defect in vacuolar fragmentation PMID:23383298
- CAL4: null, systematic mutation set, small defect in vacuolar fragmentation PMID:23383298
- SET2: null, systematic mutation set, small defect in vacuolar fragmentation PMID:23383298
- YGR054W: null, systematic mutation set, small defect in vacuolar fragmentation PMID:23383298
- CAN1 (arginine permease CAN1): null, systematic mutation set, small defect in vacuolar fragmentation PMID:23383298
- YNL205C: null, systematic mutation set, small defect in vacuolar fragmentation PMID:23383298
- GIP4: null, systematic mutation set, small defect in vacuolar fragmentation PMID:23383298
- EMP65: null, systematic mutation set, small defect in vacuolar fragmentation PMID:23383298
- YGL114W: null, systematic mutation set, small defect in vacuolar fragmentation PMID:23383298
- MIC26: null, systematic mutation set, small defect in vacuolar fragmentation PMID:23383298
- DSS1: null, systematic mutation set, small defect in vacuolar fragmentation PMID:23383298
- PAN2: null, systematic mutation set, small defect in vacuolar fragmentation PMID:23383298
- YNR042W: null, systematic mutation set, small defect in vacuolar fragmentation PMID:23383298
- YCR101C: null, systematic mutation set, small defect in vacuolar fragmentation PMID:23383298
- DCK1: null, systematic mutation set, strong defect in vacuolar fragmentation PMID:23383298
- DGK1: null, systematic mutation set, small defect in vacuolar fragmentation PMID:23383298
- YMR007W: null, systematic mutation set, small defect in vacuolar fragmentation PMID:23383298
- TYW1: null, systematic mutation set, small defect in vacuolar fragmentation PMID:23383298
- LAT1: null, systematic mutation set, small defect in vacuolar fragmentation PMID:23383298
- MDG1: null, systematic mutation set, small defect in vacuolar fragmentation PMID:23383298
- NEW1: null, systematic mutation set, small defect in vacuolar fragmentation PMID:23383298
- DST1: null, systematic mutation set, small defect in vacuolar fragmentation PMID:23383298
- CTT1: null, systematic mutation set, small defect in vacuolar fragmentation PMID:23383298
- PHO86: null, systematic mutation set, moderate defect in vacuolar fragmentation PMID:23383298
- SGF73: null, systematic mutation set, small defect in vacuolar fragmentation PMID:23383298
- MTF1: null, systematic mutation set, small defect in vacuolar fragmentation PMID:23383298
- POS5: null, systematic mutation set, small defect in vacuolar fragmentation PMID:23383298
- DLD3: null, systematic mutation set, small defect in vacuolar fragmentation PMID:23383298
- NCA2: null, systematic mutation set, small defect in vacuolar fragmentation PMID:23383298
- MRPL51: null, systematic mutation set, small defect in vacuolar fragmentation PMID:23383298
- RIM1: null, systematic mutation set, small defect in vacuolar fragmentation PMID:23383298
- RSM24: null, systematic mutation set, small defect in vacuolar fragmentation PMID:23383298
- FET3: null, systematic mutation set, small defect in vacuolar fragmentation PMID:23383298
- TVP18: null, systematic mutation set, small defect in vacuolar fragmentation PMID:23383298
- YKR040C: null, systematic mutation set, small defect in vacuolar fragmentation PMID:23383298
- HAB1 (Hab1p): null, systematic mutation set, small defect in vacuolar fragmentation PMID:23383298
- YBR090C: null, systematic mutation set, small defect in vacuolar fragmentation PMID:23383298
- ALE2: null, systematic mutation set, small defect in vacuolar fragmentation PMID:23383298
- ARN2: null, systematic mutation set, small defect in vacuolar fragmentation PMID:23383298
- DIG2: null, systematic mutation set, small defect in vacuolar fragmentation PMID:23383298
- FYV5: null, systematic mutation set, small defect in vacuolar fragmentation PMID:23383298
- PFK27: null, systematic mutation set, small defect in vacuolar fragmentation PMID:23383298
- SML1: null, systematic mutation set, small defect in vacuolar fragmentation PMID:23383298
- URA4: null, systematic mutation set, moderate defect in vacuolar fragmentation PMID:23383298
- ARP8: null, systematic mutation set, small defect in vacuolar fragmentation PMID:23383298
- RTC4: null, systematic mutation set, small defect in vacuolar fragmentation PMID:23383298
- ARO2: null, systematic mutation set, small defect in vacuolar fragmentation PMID:23383298
- THP2: null, systematic mutation set, moderate defect in vacuolar fragmentation PMID:23383298
- ARO8: null, systematic mutation set, small defect in vacuolar fragmentation PMID:23383298
- ZWF1: null, systematic mutation set, small defect in vacuolar fragmentation PMID:23383298
- YKR033C: null, systematic mutation set, small defect in vacuolar fragmentation PMID:23383298
- MLH1: null, systematic mutation set, small defect in vacuolar fragmentation PMID:23383298
- RRI2: null, systematic mutation set, small defect in vacuolar fragmentation PMID:23383298
- RPS26B (40S ribosomal protein eS26 RPS26B): null, systematic mutation set, small defect in vacuolar fragmentation PMID:23383298
- RTG1: null, systematic mutation set, small defect in vacuolar fragmentation PMID:23383298
- MAG2: null, systematic mutation set, small defect in vacuolar fragmentation PMID:23383298
- RDR1 (Rdr1p): null, systematic mutation set, small defect in vacuolar fragmentation PMID:23383298
- ASI2: null, systematic mutation set, small defect in vacuolar fragmentation PMID:23383298
- HEM25: null, systematic mutation set, small defect in vacuolar fragmentation PMID:23383298
- CIN4: null, systematic mutation set, small defect in vacuolar fragmentation PMID:23383298
- ATG34: null, systematic mutation set, small defect in vacuolar fragmentation PMID:23383298
- SWC5: null, systematic mutation set, small defect in vacuolar fragmentation PMID:23383298
- DPI35: null, systematic mutation set, small defect in vacuolar fragmentation PMID:23383298
- VPS29: null, systematic mutation set, very strong defect in vacuolar fragmentation PMID:23383298
- LMO1: null, systematic mutation set, small defect in vacuolar fragmentation PMID:23383298
- PIB1: null, systematic mutation set, small defect in vacuolar fragmentation PMID:23383298
- VID22: null, systematic mutation set, small defect in vacuolar fragmentation PMID:23383298
- RAD28: null, systematic mutation set, small defect in vacuolar fragmentation PMID:23383298
- TAF14: null, systematic mutation set, small defect in vacuolar fragmentation PMID:23383298
- NOT3: null, systematic mutation set, small defect in vacuolar fragmentation PMID:23383298
- MRH1: null, systematic mutation set, small defect in vacuolar fragmentation PMID:23383298
- YIR020C: null, systematic mutation set, small defect in vacuolar fragmentation PMID:23383298
- CTI6: null, systematic mutation set, small defect in vacuolar fragmentation PMID:23383298
- RRG8 (Rrg8p): null, systematic mutation set, very strong defect in vacuolar fragmentation PMID:23383298
- CMK2: null, systematic mutation set, small defect in vacuolar fragmentation PMID:23383298
- PUS7: null, systematic mutation set, small defect in vacuolar fragmentation PMID:23383298
- ALG8: null, systematic mutation set, small defect in vacuolar fragmentation PMID:23383298
- AFT1 (DNA-binding transcription factor AFT1): null, systematic mutation set, small defect in vacuolar fragmentation PMID:23383298
- YCL023C: null, systematic mutation set, small defect in vacuolar fragmentation PMID:23383298
- DLD2: null, systematic mutation set, small defect in vacuolar fragmentation PMID:23383298
- DOT5: null, systematic mutation set, small defect in vacuolar fragmentation PMID:23383298
- BEM4: null, systematic mutation set, small defect in vacuolar fragmentation PMID:23383298
- YLR415C: null, systematic mutation set, strong defect in vacuolar fragmentation PMID:23383298
- YEL010W: null, systematic mutation set, small defect in vacuolar fragmentation PMID:23383298
- MCM16: null, systematic mutation set, small defect in vacuolar fragmentation PMID:23383298
- IRE1: null, systematic mutation set, small defect in vacuolar fragmentation PMID:23383298
- FIR1 (Fir1p): null, systematic mutation set, small defect in vacuolar fragmentation PMID:23383298
- HKR1: null, systematic mutation set, small defect in vacuolar fragmentation PMID:23383298
- ERP6: null, systematic mutation set, small defect in vacuolar fragmentation PMID:23383298
- GEM1: null, systematic mutation set, small defect in vacuolar fragmentation PMID:23383298
- YLR365W: null, systematic mutation set, small defect in vacuolar fragmentation PMID:23383298
- YDL241W: null, systematic mutation set, small defect in vacuolar fragmentation PMID:23383298
- SSP120 (nucleobindin SSP120): null, systematic mutation set, small defect in vacuolar fragmentation PMID:23383298
- CTF8: null, systematic mutation set, small defect in vacuolar fragmentation PMID:23383298
- ARG1: null, systematic mutation set, small defect in vacuolar fragmentation PMID:23383298
- PIN3: null, systematic mutation set, small defect in vacuolar fragmentation PMID:23383298
- ARN1: null, systematic mutation set, moderate defect in vacuolar fragmentation PMID:23383298
- VMR1 (putative ATP-binding cassette multidrug transporter VMR1): null, systematic mutation set, strong defect in vacuolar fragmentation PMID:23383298
- APM1: null, systematic mutation set, small defect in vacuolar fragmentation PMID:23383298
- YOL036W: null, systematic mutation set, small defect in vacuolar fragmentation PMID:23383298
- YGL217C: null, systematic mutation set, small defect in vacuolar fragmentation PMID:23383298
- SSN3: null, systematic mutation set, small defect in vacuolar fragmentation PMID:23383298
- ATG5: null, systematic mutation set, small defect in vacuolar fragmentation PMID:23383298
- IZH2: null, systematic mutation set, small defect in vacuolar fragmentation PMID:23383298
- PCA1: null, systematic mutation set, small defect in vacuolar fragmentation PMID:23383298
- REH1: null, systematic mutation set, small defect in vacuolar fragmentation PMID:23383298
- PEX3: null, systematic mutation set, small defect in vacuolar fragmentation PMID:23383298
- YOL107W: null, systematic mutation set, small defect in vacuolar fragmentation PMID:23383298
- SCY1: null, systematic mutation set, small defect in vacuolar fragmentation PMID:23383298
- KIP1: null, systematic mutation set, small defect in vacuolar fragmentation PMID:23383298
- DUS3: null, systematic mutation set, small defect in vacuolar fragmentation PMID:23383298
- YVC1: null, systematic mutation set, moderate defect in vacuolar fragmentation PMID:23383298
- YJR087W: null, systematic mutation set, small defect in vacuolar fragmentation PMID:23383298
- TOM1: null, systematic mutation set, small defect in vacuolar fragmentation PMID:23383298
- YPR071W: null, systematic mutation set, small defect in vacuolar fragmentation PMID:23383298
- AQY3: null, systematic mutation set, small defect in vacuolar fragmentation PMID:23383298
- SVF1: null, systematic mutation set, small defect in vacuolar fragmentation PMID:23383298
- OCA5 (Oca5p): null, systematic mutation set, small defect in vacuolar fragmentation PMID:23383298
- TRX1: null, systematic mutation set, small defect in vacuolar fragmentation PMID:23383298
- YBR138C: null, systematic mutation set, small defect in vacuolar fragmentation PMID:23383298
- NEM1: null, systematic mutation set, small defect in vacuolar fragmentation PMID:23383298
- CAR1: null, systematic mutation set, small defect in vacuolar fragmentation PMID:23383298
- YHL042W: null, systematic mutation set, small defect in vacuolar fragmentation PMID:23383298
- PRK1: null, systematic mutation set, small defect in vacuolar fragmentation PMID:23383298
- RSC2: null, systematic mutation set, very strong defect in vacuolar fragmentation PMID:23383298
- RCN2: null, systematic mutation set, small defect in vacuolar fragmentation PMID:23383298
- UBP7: null, systematic mutation set, small defect in vacuolar fragmentation PMID:23383298
- MTQ1: null, systematic mutation set, small defect in vacuolar fragmentation PMID:23383298
- FET5: null, systematic mutation set, small defect in vacuolar fragmentation PMID:23383298
- OCA6: null, systematic mutation set, small defect in vacuolar fragmentation PMID:23383298
- YML082W (putative cystathionine gamma-synthase): null, systematic mutation set, small defect in vacuolar fragmentation PMID:23383298
- ARP5: null, systematic mutation set, small defect in vacuolar fragmentation PMID:23383298
- APE3: null, systematic mutation set, small defect in vacuolar fragmentation PMID:23383298
- SHR5: null, systematic mutation set, small defect in vacuolar fragmentation PMID:23383298
- LAM1: null, systematic mutation set, small defect in vacuolar fragmentation PMID:23383298
- GNP1: null, systematic mutation set, moderate defect in vacuolar fragmentation PMID:23383298
- YHR033W: null, systematic mutation set, small defect in vacuolar fragmentation PMID:23383298
- NRT1: null, systematic mutation set, small defect in vacuolar fragmentation PMID:23383298
- MRPL39: null, systematic mutation set, small defect in vacuolar fragmentation PMID:23383298
- YDL242W (uncharacterized protein): null, systematic mutation set, small defect in vacuolar fragmentation PMID:23383298
- RSA3: null, systematic mutation set, small defect in vacuolar fragmentation PMID:23383298
- YBR225W: null, systematic mutation set, small defect in vacuolar fragmentation PMID:23383298
- YTP1: null, systematic mutation set, small defect in vacuolar fragmentation PMID:23383298
- YGL235W: null, systematic mutation set, small defect in vacuolar fragmentation PMID:23383298
- QDR2: null, systematic mutation set, small defect in vacuolar fragmentation PMID:23383298
- TRM9: null, systematic mutation set, small defect in vacuolar fragmentation PMID:23383298
- PNG1: null, systematic mutation set, small defect in vacuolar fragmentation PMID:23383298
- RED1: null, systematic mutation set, small defect in vacuolar fragmentation PMID:23383298
- OAF1: null, systematic mutation set, small defect in vacuolar fragmentation PMID:23383298
- RRT5: null, systematic mutation set, small defect in vacuolar fragmentation PMID:23383298
- MFB1: null, systematic mutation set, small defect in vacuolar fragmentation PMID:23383298
- PRP18: null, systematic mutation set, moderate defect in vacuolar fragmentation PMID:23383298
- MDY2: null, systematic mutation set, small defect in vacuolar fragmentation PMID:23383298
- MRS2: null, systematic mutation set, small defect in vacuolar fragmentation PMID:23383298
- CPR7: null, systematic mutation set, moderate defect in vacuolar fragmentation PMID:23383298
- BMH2: null, systematic mutation set, small defect in vacuolar fragmentation PMID:23383298
- YPL261C: null, systematic mutation set, small defect in vacuolar fragmentation PMID:23383298
- UBX4: null, systematic mutation set, small defect in vacuolar fragmentation PMID:23383298
- MMS1 (Mms1p): null, systematic mutation set, small defect in vacuolar fragmentation PMID:23383298
- RPS30B (40S ribosomal protein eS30 RPS30B): null, systematic mutation set, small defect in vacuolar fragmentation PMID:23383298
- HHY1 (Hhy1p): null, systematic mutation set, small defect in vacuolar fragmentation PMID:23383298
- RSM28: null, systematic mutation set, small defect in vacuolar fragmentation PMID:23383298
- LYS12: null, systematic mutation set, small defect in vacuolar fragmentation PMID:23383298
- RPS17B: null, systematic mutation set, small defect in vacuolar fragmentation PMID:23383298
- YNR066C: null, systematic mutation set, small defect in vacuolar fragmentation PMID:23383298
- PPE1: null, systematic mutation set, small defect in vacuolar fragmentation PMID:23383298
- MRS3: null, systematic mutation set, small defect in vacuolar fragmentation PMID:23383298
- RPS6B (40S ribosomal protein eS6 RPS6B): null, systematic mutation set, small defect in vacuolar fragmentation PMID:23383298
- BNA6: null, systematic mutation set, small defect in vacuolar fragmentation PMID:23383298
- PEX34: null, systematic mutation set, moderate defect in vacuolar fragmentation PMID:23383298
- ROY1: null, systematic mutation set, small defect in vacuolar fragmentation PMID:23383298
- PSD2: null, systematic mutation set, small defect in vacuolar fragmentation PMID:23383298
- SPS18: null, systematic mutation set, small defect in vacuolar fragmentation PMID:23383298
- YJL007C: null, systematic mutation set, moderate defect in vacuolar fragmentation PMID:23383298
- AIM22: null, systematic mutation set, small defect in vacuolar fragmentation PMID:23383298
- PXA1: null, systematic mutation set, small defect in vacuolar fragmentation PMID:23383298
- HIS4: null, systematic mutation set, small defect in vacuolar fragmentation PMID:23383298
- CVM2: null, systematic mutation set, small defect in vacuolar fragmentation PMID:23383298
- SRB5: null, systematic mutation set, small defect in vacuolar fragmentation PMID:23383298
- RRT13: null, systematic mutation set, small defect in vacuolar fragmentation PMID:23383298
- VAC7: misexpression, classical genetics, hypertonic shock, defective hypertonically induced vacuole fragmentation: deep invaginations were formed, but vacuolar PMID:22787281; null, systematic mutation set, small defect in vacuolar fragmentation PMID:23383298
- YFT2: null, systematic mutation set, moderate defect in vacuolar fragmentation PMID:23383298
- DAL80: null, systematic mutation set, small defect in vacuolar fragmentation PMID:23383298
- MOT3: null, systematic mutation set, strong defect in vacuolar fragmentation PMID:23383298
- BUD16: null, systematic mutation set, small defect in vacuolar fragmentation PMID:23383298
- ETR1: null, systematic mutation set, small defect in vacuolar fragmentation PMID:23383298
- MRPL33: null, systematic mutation set, small defect in vacuolar fragmentation PMID:23383298
- ATO2: null, systematic mutation set, small defect in vacuolar fragmentation PMID:23383298
- RPL7B: null, systematic mutation set, small defect in vacuolar fragmentation PMID:23383298
- AVT4: null, systematic mutation set, small defect in vacuolar fragmentation PMID:23383298
- TGL5: null, systematic mutation set, strong defect in vacuolar fragmentation PMID:23383298
- NTA1: null, systematic mutation set, strong defect in vacuolar fragmentation PMID:23383298
- MKS1: null, systematic mutation set, small defect in vacuolar fragmentation PMID:23383298
- YLR001C: null, systematic mutation set, moderate defect in vacuolar fragmentation PMID:23383298
- IMH1: null, systematic mutation set, small defect in vacuolar fragmentation PMID:23383298
- SUC2: null, systematic mutation set, small defect in vacuolar fragmentation PMID:23383298
- DBP1: null, systematic mutation set, small defect in vacuolar fragmentation PMID:23383298
- SWS2: null, systematic mutation set, small defect in vacuolar fragmentation PMID:23383298
- GSC2: null, systematic mutation set, small defect in vacuolar fragmentation PMID:23383298
- APL2: null, systematic mutation set, very strong defect in vacuolar fragmentation PMID:23383298
- ARC18: null, systematic mutation set, small defect in vacuolar fragmentation PMID:23383298
- YHL026C: null, systematic mutation set, small defect in vacuolar fragmentation PMID:23383298
- SWM2: null, systematic mutation set, small defect in vacuolar fragmentation PMID:23383298
- YPT32: null, systematic mutation set, small defect in vacuolar fragmentation PMID:23383298
- YEA6: null, systematic mutation set, small defect in vacuolar fragmentation PMID:23383298
- EMC1: null, systematic mutation set, small defect in vacuolar fragmentation PMID:23383298
- PPZ1: null, systematic mutation set, strong defect in vacuolar fragmentation PMID:23383298
- DYN3 (dynein light intermediate chain): null, systematic mutation set, small defect in vacuolar fragmentation PMID:23383298
- HIR2: null, systematic mutation set, small defect in vacuolar fragmentation PMID:23383298
- SIS2: null, systematic mutation set, small defect in vacuolar fragmentation PMID:23383298
- MDM31: null, systematic mutation set, small defect in vacuolar fragmentation PMID:23383298
- MTE1: null, systematic mutation set, small defect in vacuolar fragmentation PMID:23383298
- YGL042C: null, systematic mutation set, small defect in vacuolar fragmentation PMID:23383298
- UBX5: null, systematic mutation set, small defect in vacuolar fragmentation PMID:23383298
- KRE28: null, systematic mutation set, small defect in vacuolar fragmentation PMID:23383298
- CSN9: null, systematic mutation set, small defect in vacuolar fragmentation PMID:23383298
- SNF6: null, systematic mutation set, small defect in vacuolar fragmentation PMID:23383298
- YCL007C: null, systematic mutation set, small defect in vacuolar fragmentation PMID:23383298
- MRPS12: null, systematic mutation set, small defect in vacuolar fragmentation PMID:23383298
- PDP3 (Pdp3p): null, systematic mutation set, small defect in vacuolar fragmentation PMID:23383298
- SSD1: null, systematic mutation set, small defect in vacuolar fragmentation PMID:23383298
- YMR294W-A: null, systematic mutation set, small defect in vacuolar fragmentation PMID:23383298
- KGD1: null, systematic mutation set, small defect in vacuolar fragmentation PMID:23383298
- AFI1: null, systematic mutation set, small defect in vacuolar fragmentation PMID:23383298
- LIH1: null, systematic mutation set, small defect in vacuolar fragmentation PMID:23383298
- MTG2: null, systematic mutation set, small defect in vacuolar fragmentation PMID:23383298
- DAL82: null, systematic mutation set, small defect in vacuolar fragmentation PMID:23383298
- FYV6: null, systematic mutation set, small defect in vacuolar fragmentation PMID:23383298
- EMA17: null, systematic mutation set, small defect in vacuolar fragmentation PMID:23383298
- PFS1: null, systematic mutation set, small defect in vacuolar fragmentation PMID:23383298
- ILV6 (acetolactate synthase regulatory subunit): null, systematic mutation set, small defect in vacuolar fragmentation PMID:23383298
- MNE1 (Mne1p): null, systematic mutation set, small defect in vacuolar fragmentation PMID:23383298
- CCZ1: null, systematic mutation set, small defect in vacuolar fragmentation PMID:23383298
- IOC4: null, systematic mutation set, moderate defect in vacuolar fragmentation PMID:23383298
- IML3: null, systematic mutation set, small defect in vacuolar fragmentation PMID:23383298
- IRS4: null, systematic mutation set, small defect in vacuolar fragmentation PMID:23383298
- TOM70: null, systematic mutation set, small defect in vacuolar fragmentation PMID:23383298
- GLR1: null, systematic mutation set, small defect in vacuolar fragmentation PMID:23383298
- CFF1: null, systematic mutation set, small defect in vacuolar fragmentation PMID:23383298
- MNN10: null, systematic mutation set, small defect in vacuolar fragmentation PMID:23383298
- ADD37: null, systematic mutation set, small defect in vacuolar fragmentation PMID:23383298
- POG1: null, systematic mutation set, small defect in vacuolar fragmentation PMID:23383298
- RBS1: null, systematic mutation set, small defect in vacuolar fragmentation PMID:23383298
- CCH1: null, systematic mutation set, small defect in vacuolar fragmentation PMID:23383298
- ACO2 (aconitate hydratase ACO2): null, systematic mutation set, small defect in vacuolar fragmentation PMID:23383298
- SKG3: null, systematic mutation set, small defect in vacuolar fragmentation PMID:23383298
- YKU70: null, systematic mutation set, small defect in vacuolar fragmentation PMID:23383298
- ARG80: null, systematic mutation set, small defect in vacuolar fragmentation PMID:23383298
- SHE3: null, systematic mutation set, small defect in vacuolar fragmentation PMID:23383298
- OST5: null, systematic mutation set, small defect in vacuolar fragmentation PMID:23383298
- IRC19: null, systematic mutation set, small defect in vacuolar fragmentation PMID:23383298
- RIM21: null, systematic mutation set, small defect in vacuolar fragmentation PMID:23383298
- CSG2: null, systematic mutation set, small defect in vacuolar fragmentation PMID:23383298
- SYM1: null, systematic mutation set, small defect in vacuolar fragmentation PMID:23383298
- RAV2 (Rav2p): null, systematic mutation set, small defect in vacuolar fragmentation PMID:23383298
- PDR10: null, systematic mutation set, small defect in vacuolar fragmentation PMID:23383298
- GTB1 (Gtb1p): null, systematic mutation set, small defect in vacuolar fragmentation PMID:23383298
- ADY2: null, systematic mutation set, small defect in vacuolar fragmentation PMID:23383298
- VTC2: null, systematic mutation set, small defect in vacuolar fragmentation PMID:23383298
- SDT1: null, systematic mutation set, small defect in vacuolar fragmentation PMID:23383298
- YNL109W: null, systematic mutation set, small defect in vacuolar fragmentation PMID:23383298
- RPL23B: null, systematic mutation set, small defect in vacuolar fragmentation PMID:23383298
- FPK1: null, systematic mutation set, small defect in vacuolar fragmentation PMID:23383298
- YOX1: null, systematic mutation set, small defect in vacuolar fragmentation PMID:23383298
- SSA4: null, systematic mutation set, small defect in vacuolar fragmentation PMID:23383298
- YGR228W: null, systematic mutation set, moderate defect in vacuolar fragmentation PMID:23383298
- APE2: null, systematic mutation set, small defect in vacuolar fragmentation PMID:23383298
- CDC26: null, systematic mutation set, small defect in vacuolar fragmentation PMID:23383298
- MBA1: null, systematic mutation set, small defect in vacuolar fragmentation PMID:23383298
- SRB8: null, systematic mutation set, small defect in vacuolar fragmentation PMID:23383298
- ADH1: null, systematic mutation set, very strong defect in vacuolar fragmentation PMID:23383298
- CSI1: null, systematic mutation set, small defect in vacuolar fragmentation PMID:23383298
- APL5: null, systematic mutation set, moderate defect in vacuolar fragmentation PMID:23383298

Phenotype: vacuolar morphology: abnormal (sodium chloride)
Parent terms: is a vacuolar morphology: abnormal
